# frontotemporal dementia and/or amyotrophic lateral sclerosis 6

Organism: Rattus norvegicus
Source: Rat Genome Database disease ontology annotations
Evidence codes: ISO sequence orthology

An amyotrophic lateral sclerosis that has material basis in mutation in the VCP gene on chromosome 9p13.

Genes annotated directly (1):
- Vcp (valosin-containing protein): ISO from OMIM; ISO from ClinVar PMID:15034582

Identifier: DOID:0060205
Synonyms: ALS14; amyotrophic lateral sclerosis 14; amyotrophic lateral sclerosis 14, with or without frontotemporal dementia; amyotrophic lateral sclerosis 14 without frontotemporal dementia; amyotrophic lateral sclerosis type 14; amyotrophic lateral sclerosis, with or without frontotemporal dementia
Parent terms: is a Frontotemporal Dementia and/or Amyotrophic Lateral Sclerosis
